Organism: Danio rerio
Source: FishEnrichr library Phenotype GeneRIF Predicted zscore
Set type: genes predicted for the term from their co-expression with genes already linked to it

Genes (87):
ajuba, amotl2a, apela, asb11, bms1, boc, ccnd1, cdkn1ca, cdx4, cxcr4a, dcaf7, ddx27, ddx39ab, dkc1, dld, dlx1a, dlx2a, dvl2, elavl1a, ephb4b, etv4, eve1, ewsr1a, ezh2, fbl,
fezf2, fzd7a, fzd7b, gar1, gpc4, hcfc1a, hdac1, hes6, hey1, hoxd4a, id1, igf2bp1, isl2a, leo1, lfng, mapk14a, meis3, mych, ncaph, nipblb, nog1, nusap1, otx2b, pbx4, pcdh18b,
pnn, pou5f3, prickle1b, prim1, prps1a, rac1a, rax, rbmx, ror2, ryk, sae1, selenoh, six3b, slc43a1a, smarca4a, smo, snai1a, snu13b, sox11a, sox11b, sox3, sox5, ssrp1a, stm, tbx16,
tfap2a, tp53, ttk, vox, vrtn, vsx1, wnt11, wnt5b, yap1, ybx1, znf503, znf703

Set: midbrain-hindbrain boundary structural organization
